Organism: Mus musculus
Source: miEAA, miRTarBase mature

microRNAs (13):
- mmu-let-7b-5p
- mmu-miR-19b-3p
- mmu-miR-301b-3p
- mmu-miR-329-3p
- mmu-miR-3572-3p
- mmu-miR-362-3p
- mmu-miR-466f-3p
- mmu-miR-466i-3p
- mmu-miR-466m-3p
- mmu-miR-466o-3p
- mmu-miR-467f
- mmu-miR-669f-3p
- mmu-miR-7b-5p

microRNA set: Cnr1
